viral encephalitis
Saccharomyces cerevisiae S288C, Alliance of Genome Resources disease annotations

An encephalitis that involves inflammation of the brain caused by viral infection.

Identifier: DOID:646
Synonyms: epidemic encephalitides; epidemic encephalitis; viral infectious encephalomyelitis
Parent terms: is a Central Nervous System Viral Diseases; is a Infectious Encephalitis
Child terms with annotated genes: Arbovirus Encephalitis (1)
Evidence codes: IEA electronic annotation

Associated genes (1):
- VPS30 (beclin 1): marker via orthology, IEA based on BECN1 (Hsa)

Further genes annotated to more specific terms (1):
- RFC1 (replication factor C subunit 1)
